GO term: negative regulation of oxidative stress-induced neuron intrinsic apoptotic signaling pathway
Species: Bos taurus
Database: Gene Ontology annotations
Description: Any process that stops, prevents or reduces the frequency, rate or extent of oxidative stress-induced neuron intrinsic apoptotic signaling pathway.
Identifier: GO:1903377
Synonyms: down regulation of neuron intrinsic apoptotic signaling pathway in response to oxidative stress; down-regulation of neuron intrinsic apoptotic signaling pathway in response to oxidative stress; downregulation of neuron intrinsic apoptotic signaling pathway in response to oxidative stress; negative regulation of neuron intrinsic apoptotic signaling pathway in response to oxidative stress; negative regulation of oxidative stress-induced neuron apoptosis
Parent terms: is a negative regulation of neuron apoptotic process; is a negative regulation of oxidative stress-induced intrinsic apoptotic signaling pathway; is a regulation of oxidative stress-induced neuron intrinsic apoptotic signaling pathway
Regulates: negatively regulates neuron intrinsic apoptotic signaling pathway in response to oxidative stress
Child terms with annotated genes: negative regulation of hydrogen peroxide-induced neuron intrinsic apoptotic signaling pathway (2)
Aspect: biological process
Evidence codes: IEA electronic annotation

Genes annotated directly: involved in, IEA (6):
HIF1A, IL10, PARK7, PRKN, PYCR1, WNT1

Further genes annotated to more specific terms (1):
- AKT1 (AKT serine/threonine kinase 1)
